canonical NF-kappaB signal transduction
Candida parapsilosis CDC317, Gene Ontology annotations

An intracellular signaling cassette characterized by the I-kappaB-kinase (IKK)-dependent activation of NF-kappaB, also known as the canonical NF-kappaB signaling cascade. The cascade begins with activation of a trimeric IKK complex (consisting of catalytic kinase subunits IKKalpha and/or IKKbeta, and the regulatory scaffold protein NEMO) and ends with the regulation of transcription of target genes by NF-kappaB. In a resting state, NF-kappaB dimers are bound to I-kappaB proteins, sequestering NF-kappaB in the cytoplasm. Phosphorylation of I-kappaB targets I-kappaB for ubiquitination and proteasomal degradation, thus releasing the NF-kappaB dimers, which can translocate to the nucleus to bind DNA and regulate transcription. The canonical NF-kappaB pathway is mainly stimulated by proinflammatory cytokines such as IL-1beta, tumor necrosis factor (TNF)-alpha, antigen ligands, and toll-like receptors (TLRs).

Identifier: GO:0007249
Synonyms: canonical NF-kappaB signaling cascade; I-kappaB kinase/NF-kappaB cascade; I-kappaB kinase/NF-kappaB signal transduction; I-kappaB kinase/NF-kappaB signaling
Parent terms: is a intracellular signaling cassette
Aspect: biological process
Evidence codes: IEA electronic annotation

Genes annotated directly (1):
- CPAR2_201980 (uncharacterized protein): acts upstream of or within, IEA
